Disease: immunodeficiency 97
Species: Danio rerio
Database: Alliance of Genome Resources disease annotations
Description: A T cell and NK cell immunodeficiency that is characterized by variable features and and that has material basis in compound heterozygous mutation in the PIK3CG gene on chromosome 7q22.
Identifier: DOID:0061067
Synonyms: IMD97; immunodeficiency 97 with autoinflammation
Parent terms: is a autosomal recessive disease; is a T cell and NK cell immunodeficiency; is a Hereditary Autoinflammatory Diseases
Evidence codes: IEA electronic annotation

Associated genes (1):
- pik3cg (phosphatidylinositol-4,5-bisphosphate 3-kinase, catalytic subunit gamma): implicated via orthology, IEA based on PIK3CG (Hsa)
